Organism: Candida parapsilosis CDC317
Source: Gene Ontology annotations
Aspect: biological process
Evidence codes: IEA electronic annotation

Genes annotated directly: acts upstream of or within, IEA (8):
DIE2, ALG6, ALG7, ALG11, ALG5, CPAR2_601090, CPAR2_202050, OCH1

GO term: dolichol-linked oligosaccharide biosynthetic process
The chemical reactions and pathways resulting in the formation of dolichol-linked oligosaccharide, usually by a stepwise addition of glycosyl chains to endoplasmic reticulum membrane-bound dolichol-P.
Identifier: GO:0006488
Synonyms: dolichol-linked oligosaccharide anabolism; dolichol-linked oligosaccharide biosynthesis; dolichol-linked oligosaccharide formation; dolichol-linked oligosaccharide synthesis; N-linked glycan precursor biosynthesis; N-linked glycan precursor biosynthetic process
Parent terms: is a carbohydrate derivative biosynthetic process; part of protein N-linked glycosylation
